Organism: Saccharomyces cerevisiae S288C
Source: Alliance of Genome Resources disease annotations
Evidence codes: IEA electronic annotation; ISS sequence or structural similarity

Associated genes (1):
- CWH41 (mannosyl-oligosaccharide glucosidase): implicated, ISS based on MOGS (Hsa) PMID:40674822 | implicated via orthology, IEA based on MOGS (Hsa)

Disease: congenital disorder of glycosylation type IIb
A congenital disorder of glycosylation type II that has material basis in an autosomal recessive mutation of the MOGS gene on chromosome 2p13.1.
Identifier: DOID:0070254
Synonyms: CDG2B; CDG IIB; CDGIIB; congenital disorder of glycosylation type 2B; glucosidase I deficiency; MOGS-CONGENITAL DISORDER OF GLYCOSYLATION
Parent terms: is a congenital disorder of glycosylation type II; is a autosomal recessive disease
